SNHG32 (Homo sapiens): relations recorded in curated interaction databases

SNHG32 interacts with AGO2 (BioGRID) [PMID 19167051]; HNRNPH1 (BioGRID) [PMID 26760575].